recessive dystrophic epidermolysis bullosa
Danio rerio, Alliance of Genome Resources disease annotations

An epidermolysis bullosa dystrophica characterized by recurrent blistering at the level of the sublamina densa beneath the cutaneous basement membrane; it has material basis in homozygous or compound heterozygous mutation in the gene encoding type VII collagen (COL7A1) on chromosome 3p21.

Identifier: DOID:0060642
Synonyms: autosomal recessive dystrophic epidermolysis bullosa generalisata gravis; autosomal recessive dystrophic epidermolysis bullosa, Hallopeau-Siemens type; autosomal recessive epidermolysis bullosa dystrophica inversa; dystrophic epidermolysis bullosa, autosomal recessive; epidermolysis bullosa dystrophica, AR; epidermolysis bullosa dystrophica, autosomal recessive
Parent terms: is a autosomal recessive disease; is a epidermolysis bullosa dystrophica
Evidence codes: IEA electronic annotation

Associated genes (2):
- grip1 (glutamate receptor interacting protein 1): implicated via orthology, IEA based on Grip1 (Mmu)
- col7a1 (collagen, type VII, alpha 1): implicated via orthology, IEA based on Col7a1 (Mmu), Col7a1 (Rno)
